Organism: Canis lupus familiaris
Source: Gene Ontology annotations
Aspect: molecular function
Evidence codes: IBA biological aspect of ancestor; IEA electronic annotation

Genes annotated directly (3):
- ASAH1 (N-acylsphingosine amidohydrolase 1): enables, IEA
- FAAH: enables, IEA; IBA
- LOC475367: enables, IEA; IBA

GO term: fatty acid amide hydrolase activity
Catalysis of the hydrolysis of a fatty acid amide to yield a fatty acid.
Identifier: GO:0017064
Parent terms: is a hydrolase activity, acting on carbon-nitrogen (but not peptide) bonds, in linear amides
